Organism: Homo sapiens
Source: Human Protein Atlas

Genes (370):
HOXC5, PYROXD2, ROBO3, FIGLA, TIA1, ASMTL, AXIN2, SUPT3H, ASIP, TMSB15B, ANAPC4, RSPO3, PABPC5, IGFBP5, ZNF469, WDR27, MSH6, EPHA6, ZAR1, SEMA4C, CHST7, MMP26, HOXD4, ANGPTL5, POGLUT2,
SNAI2, LPAR4, NLRP9, SNED1, COL12A1, ZMYM3, SYTL4, MAGED2, ZNF618, PCDH11X, ADAMTS16, STK3, PBX1, GAS1, TXLNG, ENSG00000271254, NRK, WDR6, CNTLN, ZNF799, ANTXR2, KIRREL1, SNAP47, HGSNAT, CENPC,
SMO, SPON2, ZP3, SNX17, TEX15, HOXA11, COL1A1, ZNF503, ENSG00000173867, CLSTN2, ARHGAP6, GLI1, PDGFRA, NAALAD2, SOCS2, PEG3, TTLL3, POLR2J3-UPK3BL2, IFT52, ADRB3, LAPTM4A, EDNRA, DNAJC17, SEC11A, CPED1,
COL6A3, NR2F2, PHEX, SCN7A, MOXD1, CBY1, STRA6, MEX3A, GPR161, PCDHB12, TTC23, TTC28, ARX, DIO3, MEX3B, VGLL4, FOXL2, SLC25A17, PTPRG, RBP1, NDN, ECM2, TGFBR3, TSHZ2, RWDD3,
SS18, INHA, CTDSP1, WDR19, TIPE3, PRMT9, TXNL4B, TGIF2, TMEM8B, ING2, TCEAL4, CTNNB1, PROK1, GLT8D2, RECK, KLHDC8A, FERMT2, TWIST2, NPHP3, CILP2, ACCS, CDKL1, MORF4L2, TMEM39B, LRP6,
FBXL7, RAI2, VKORC1L1, OSR2, PAEP, PANX1, SMG6, TSHZ1, YAP1, ZFP36L1, OBSL1, ESR2, COL6A1, TTC8, HIC1, HOXA6, EHBP1, JAZF1, TCEAL1, FCF1, RYK, POGLUT3, LEFTY2, SSBP3, NCBP2L,
ANO6, C1QTNF6, WT1, RBM43, MTAP, CYP1B1, HOXD11, LRRN4CL, ZNF665, FOXL2NB, NR2F1, LHX9, NBL1, CHD3, DENND2B, CPXM1, FOXO3B, FAM161B, MFAP2, SMARCA1, CTSK, MAMLD1, JUN, SCML2, SETMAR,
MKX, ISLR, SEMA3C, MUC16, CCDC8, FKBP7, CYBRD1, MMP10, FLRT2, HOXD9, UBXN8, NGF, ZC3HAV1L, ARMCX1, ABCA9, SEC23A, PGR, EBF4, EGR1, PARP16, PTK7, COL16A1, PADI6, FAM20B, RSPO1,
EPHB4, EVX1, TBC1D2B, ROCK2, FGF10, GTF2H2, ZBTB8A, ZNF558, ABRAXAS1, ATP2B4, DPPA3, COMMD6, CPZ, ZNF516, TULP3, MYLK, PAQR7, PABIR3, NLRP13, TMEM200B, H3-7, CASP12, ACVR1, ART5, KLHL13,
ELP2, DCN, CRYGD, HFM1, GPR156, CCDC71, RAI14, TMEM200A, ADCY3, ABCA10, LHCGR, ZP4, LRRC41, TSHZ3, SDK2, ARNT, ZNF711, CITED2, SCUBE1, CTF1, KCNT2, ARMCX4, ME3, IRS1, BNC2,
FAM114A1, BPNT2, CDON, SNCAIP, TMSB15C, SIX5, CDH11, MEIS1, CDAN1, NHLRC4, B3GNT9, ABO, PTGFR, TCF21, BST2, CCNB1IP1, PRLHR, OLFML1, GPC4, THG1L, NT5E, COL1A2, TIMP2, REM1, OLFML3,
ZNF442, GLI2, GALNT10, RASL11B, RAB34, FSHR, ECEL1, KLHL23, LRRC17, RAB3IL1, GATA2, GLT8D1, CNN3, TCF23, PLOD1, NRP2, WIPF3, SLC29A3, PCDH18, EVC2, SIGLEC16, SGCE, IGSF10, NOTCH2, RHOJ,
DACT1, CCBE1, HOXC6, HOXA13, C1QTNF7, HS3ST1, GOLGA6L4, MMP11, NFATC4, L3HYPDH, SLC18A2, CHST14, HCFC2, NRM, CALHM2, EDA2R, MPZL1, MDK, TMEM216, PAWR, ESR1, HOXC4, SULF2, RERG, ADGRA2,
PAMR1, SIMC1, DNAJC13, RPRM, COL5A1, MRC2, GLI3, TRIM4, IGFBP4, LMAN2L, ZIM2, LIFR, AGTR2, GPX8, SIGLEC11, ZFTA, PRIMPOL, MATN2, TUBB8, ADAMTS5, PDGFRL, PLEKHG4, HOXD10, FGD1, TENM4,
IL17C, CCN4, BOC, GPR153, PWWP3B, ZNF140, KPNA7, MCC, KCNG1, GREB1, PCDHB15, CNPY4, PRDM5, PLEKHH2, PLPP3, CCDC194, AIDA, ADAMTS19, SFRP4, SMYD5

Gene class: Tissue expression cluster 75: Ovary - Mixed function
